# response to hydroperoxide

Organism: Arabidopsis thaliana
Source: Gene Ontology annotations
Aspect: biological process
Evidence codes: IMP mutant phenotype

Any process that results in a change in state or activity of a cell or an organism (in terms of movement, secretion, enzyme production, gene expression, etc.) as a result of a hydroperoxide stimulus. Hydroperoxides are monosubstitution products of hydrogen peroxide, HOOH.

Genes annotated directly (2):
- AT4G34540 (NmrA-like negative transcriptional regulator family protein): acts upstream of or within, IMP PMID:30266040
- AT5G13240 (transcription regulator): acts upstream of or within, IMP PMID:30293201

Further genes annotated to more specific terms (1):
- RSR4 (Aldolase-type TIM barrel family protein)

Identifier: GO:0033194
Parent terms: is a response to oxidative stress; is a response to oxygen-containing compound
Child terms with annotated genes: response to lipid hydroperoxide (1)
